# protein folding

Organism: Schizosaccharomyces pombe
Source: Gene Ontology annotations
Aspect: biological process
Evidence codes: EXP inferred from experiment; IBA biological aspect of ancestor; IC inferred by curator; IDA direct assay; IEA electronic annotation; IGI genetic interaction; IMP mutant phenotype; ISO sequence orthology; ISS sequence or structural similarity; NAS non-traceable author statement

The process of assisting in the covalent and noncovalent assembly of single chain polypeptides or multisubunit complexes into the correct tertiary structure.

Genes annotated directly (18):
- pfd3 (prefoldin subunit Pfd3): involved in, IC; IEA; IBA
- git7 (co-chaperone Git7): involved in, IC PMID:22461145
- pfd5 (prefoldin subunit 5): involved in, IC; IEA
- hsp20 (Hsp20 family protein): involved in, EXP PMID:18543332; IEA
- nas6 (gankyrin): involved in, NAS
- cdc37 (Hsp90 co-chaperone Cdc37): involved in, IGI with hsp90 PMID:16098195; IBA
- pdi2 (ER protein disulfide isomerase Pdi2): involved in, IMP PMID:16850188; IBA
- bag101 (BAG family molecular chaperone regulator Bag101): involved in, EXP PMID:27966061
- mia40 (disulfide relay system thiol oxidase subunit Mia40): involved in, ISO
- bag102 (BAG family molecular chaperone regulator Bag102): involved in, EXP PMID:27966061
- zpr1 (EF-1 alpha-binding zinc finger protein Zpr1): involved in, ISS; IBA
- aha1 (chaperone activator Aha1): involved in, IDA PMID:23664927; IBA; IEA
- pac4 (proteasome assembly chaperone Pac4): involved in, NAS
- ape4 (aspartyl metalloaminopeptidase Ape4): involved in, IDA PMID:20044953
- hsp90 (Hsp90 chaperone): involved in, IMP PMID:11791728; IDA PMID:23664927; IEA; IBA
- plp1 (thioredoxin domain-containing protein): involved in, ISO
- sti1 (chaperone activator Sti1): involved in, ISO
- cyp1 (cyclophilin family peptidyl-prolyl cis-trans isomerase Cyp1): involved in, IC; IEA

Genes annotated directly: involved in, IBA (17):
SPOM_SPBC17A3.05C, nud3, ani2, pss1, alp41, wos2, mcp60, tim15, plp2, fkh1, rng3, alp1, sec67, pdi1, SPOM_SPCC63.13, hsp16, cns1

Genes annotated directly: involved in, IEA; IBA (20):
cct3, cnx1, cct8, cct4, cct5, wis2, SPOM_SPBP4H10.19C, cyp3, cct6, pfd2, cct1, pfd1, ppi1, psi1, hsp10, pfd4, cct7, pfd6, cyp4, cct2

Genes annotated directly: involved in, IEA (29):
alp31, atp10, atp11, cbp4, cdc123, cox19, cyp7, cyp8, cyp9, dss1, erj5, hsp104, hsp78, ins1, mas5, mdj1, mge1, mzm1, nas2, pat10, ric8, scj1, shr3, SPOM_SPBC2G5.01, SPOM_SPCC18.17C,
ssc1, tsc1, ump1, xdj1

Further genes annotated to more specific terms (26):
- bip1 (ER heat shock protein BiP)
- ero11 (ER oxidoreductin Ero1a)
- SPOM_SPBC543.02C (TPR domain protein, DNAJC7 family)
- zuo1 (zuotin)
- hgh1 (protein hgh1)
- aim29 (protein aim29)
- lsh1 (protein Lhs1)
- ero12 (ER protein folding oxidoreductin Ero1b)
- SPOM_SPBC3E7.09 (Sad1-UNC-like protein)
- SPOM_SPCC777.12C (ER stress response thioredoxin family membrane disulfide oxidoreductase)
- sks2 (ribosome-associated molecular chaperone Sks2)
- ssa1 (heat shock protein Ssa1)
- asa1 (ASTRA-associated protein 1 Asa1)
- mpd1 (thioredoxin family protein)
- tti1 (TTT co-chaperone complex, armadillo-type fold subunit Tti1)
- erv2 (sulfhydryl oxidase)
- tti2 (protein Tti2)
- ssz1 (heat shock protein Ssz1)
- SPOM_SPBC3E7.07C (ribosome-associated Tef1p biogenesis chaperone CHP1)
- pdi3 (disulfide isomerase Pdi3)
- ceo5 (TTC27 family TPR repeat-containing protein)
- SPOM_SPBC13G1.05 (folding protein)
- ssa2 (heat shock protein Ssa2)
- tel2 (TTT co-chaperone complex LRR repeat subunit Tel2)
- rot1 (chaperone Rot1)
- rsp1 (random septum position protein, DNAJ domain protein Rsp1)

Identifier: GO:0006457
Parent terms: is a cellular process; part of protein maturation
Child terms with annotated genes: 'de novo' protein folding (15); protein folding in endoplasmic reticulum (16); protein refolding (15)
